Organism: Drosophila melanogaster
Source: Alliance of Genome Resources disease annotations
Evidence codes: IEA electronic annotation

Associated genes (1):
- NHP2 (NHP2): implicated via orthology, IEA based on NHP2 (Hsa)

Disease: autosomal recessive dyskeratosis congenita 2
A dyskeratosis congenita that has material basis in an autosomal recessive mutation of the NOLA2 gene on chromosome 5q35.3.
Identifier: DOID:0070017
Synonyms: DKCB2; NHP2-RELATED CONDITION
Parent terms: is a Autosomal Recessive Dyskeratosis Congenita
